Organism: Mus musculus
Source: MSigDB 2026.2.Mm, GO molecular function

Members (494):
Ankle2, Serpinb1a, C4b, Ugt1a9, Gbp5, Fetub, Aplp2, Abce1, Stfa3, Oaz2, Wfdc15a, Serpina3f, Ppp1r16a, Hspb1, Ifit1bl2, Serpinf2, Rps7, Ski, Oaz3, Ifit1, Ppp1r10, Cst12, Slco1a7, Ugt1a8, Deptor,
Park7, Rpl37, Egln1, Ppp5c, Phpt1, Oaz1, Timp4, Arpp19, Ppp1r26, Mgat5, Spred1, Serpina5, Trib3, Rd3, Serpinb6d, Cip2a, Cst3, Ppp1r11, Serpinb9c, Spry4, Txnip, Tesc, Capn2, Trib1, Cstdc4,
Fbxo43, Ppp1r8, Socs3, Wfikkn2, Pinx1, Dgki, Cdkn2b, Serpinb9b, Nol3, Gchfr, Mansc4, Rcan1, Rasip1, Ube3d, Angptl3, Serpinb2, Hyal2, Stfa2l1, Inka1, Itih3, Hsp90b1, Pttg1, Ppp1r17, Prex1, Lxn,
Sorl1, Furin, Timp2, Cdkn1c, Mid1ip1, C4a, Cst9, Nelfb, Gm10267, Serpind1, Gapdh, Dnajc3, Gbp2, Cep43, Kng1, Ddah1, Npm1, Serpinh1, Spink4, Camk2n2, Spock2, Wfdc18, Pkia, Ecsit, Pot1b,
Wfikkn1, Cstdc2, Rps15, Smtnl1, Parva, Smo, Spink5, Ifit1bl1, Prkar2b, Serpinb1c, Ctla2b, Dus2, Gnai1, Atp2b4, Prkar1b, Serpina3i, Apoc2, Rpl5, Mbip, Kdm5a, 2810408A11Rik, Serpinb7, Ppp1r1b, Nlrp2, Snca,
Spink14, Slit2, Gm36368, Ptprc, Ngf, Renbp, Casp3, Pja2, Cry2, Serpinb9, Lrrc78, Tiprl, Spink2, Supt5, Cstdc6, Nelfa, Ppp1r9b, Crim1, Ppt1, Hexim1, Serpina3g, Hexim2, Itih2, Ccar2, App,
Smcr8, Agt, Reck, Serpinb9g, Serpina10, Akt1s1, Ptn, Tfpi2, Gmppa, Spink1, Ppp1r16b, Wfdc1, Serpinb6b, Mug5, Bsn, Anxa3, Mrln, Wfdc10, Nolc1, Pkig, Rhoh, Itih5, Bin1, Apoa1, Etfrf1,
Tfpi, Akt1, Kat2b, Fst, Cd55b, Otub1, Papln, Naip2, Anxa8, Ctnnd1, Apoc1, Ywhab, Lrp6, Gm58496, Limk1, Crb2, Serpinb12, Mapt, Serpina11, Macroh2a1, Cdkn2d, Prkrip1, Col28a1, Serpine1, Brat1,
Grm7, Serpinb9d, Gpc3, Camk2n1, Wars1, Tesk1, Ugt1a7c, Stfa2, Pzp, Ppif, Tnks, Hdac6, Dynll1, Wap, Prex2, Wfdc8, Cit, Ptprb, Styxl1, Umodl1, Cst6, Itih4, Col7a1, Xiap, Ppp4r4,
Cstb, Adgrv1, Cstdc1, Myoz1, Nelfe, Gprc5b, Acd, Csta3, Mug2, Gbp2b, C3, Inca1, Ppp1r14c, Naip1, Serpina7, Cp, Serpina6, Spint3, Serpini2, Cabin1, A2ml1, Nelfcd, Prkag2, Smr2l, Angptl4,
Serpina1c, Anxa1, Pot1a, Nck1, Serpinb3d, Spink10, Clstn3, Gnaz, Trir, Ten1, Flcn, Pif1, Tprn, Serpina3k, Mug1, Serpinb9f, Slpi, Gckr, Cav1, Lrrk2, Rarres1, Cstl1, Ugt1a1, Csn2, Wfdc6a,
A2m, Inhca, Ambp, Slco1a8, Uvssa, Serpina1e, Pde6d, Ezhip, Slco6d1, Ppp1r2, Cib1, Serpina3c, Ppp1r14bl, Rpl11, Cd109, Prnp, Supt4b, Sirt1, Timp3, Serpine3, Spint2, Fry, Rps20, Ywhae, Tmx1,
Serpina1b, Ahsg, Lgals3, Spred2, Serpinb3c, Serpinb8, Usp14, Csta1, Serpinb9h, Hrg, Serpinb5, Wdtc1, Rnh1, Wfdc5, Birc6, Cst7, Serpina3b, Spink7, Serpinb6a, Serpinb6c, Timp1, Rab13, Ppp1r14a, Pak1ip1, Prr3,
Htra2, Pde6h, Agrn, C1qbp, Mcrs1, Cdkn2a, Serpinb1b, Wfdc17, Dusp19, Spint5, Serpinb13, Snap91, Pabir1, Hc, Pde6g, Ppp1r14d, Cpeb2, Spint4, Notch1, Wfdc3, Atad3a, Sumf2, Smr2, Cast, Rgs2,
Dusp22, Oas1d, Parp9, Ndufa4l2, Simc1, Dgkz, Sbf1, Faf2, Spry1, Smr3a, Uri1, Ensa, Igfbp2, Spock3, Ugt1a6b, Psmf1, Ucn, Serpina3m, Stfa1, Gapdhrt2, Ppme1, Ugt1a6a, Ankrd42, Serpina1d, Pcsk1n,
Serpina1f, Gapdhrt, Fbxo5, Pkib, Nherf4, Ibtk, Uchl5, Ltf, Socs5, Tsacc, Lmtk2, Rpl23, Sirpa, Spint1, Gskip, Serpina3j, Itprip, Styx, Apoc3, Ppp1r12a, Serpina16, Cst11, Gstp1, Wfdc6b, Serpinc1,
Spock1, Cstdc5, Serpinb3b, Ngp, Apoa2, Ppp1r15a, Scg5, Ppp1r12b, Cst5, Wnk1, Serpina3n, Wfdc13, Serping1, Prkch, Serpinb11, Serpinb6e, Tmbim6, Socs1, Serpina1a, Serpina12, Bst2, Rack1, Pcsk5, Ppp1r14b, Cdkn1b,
Wfdc9, Hnrnpc, Hspa5, Thrsp, Anxa2, Prkar1a, Serpine2, Wfdc11, Dtx3l, Apba3, Wfdc2, Dffa, Cd55, Dusp3, Naip5, Cst8, Ppp1r12c, Tmem225, Qars1, Itih1, Itih6, Cmya5, Spink12, Ppp1r1c, Slco5a1,
Pabir2, Serpina3a, Naip6, Inka2, Pinlyp, Wfdc15b, Cdkn2c, Spry2, Eppin, Arrb1, Rtkn, Wfdc21, Serpinb9e, Col6a3, Prkar2a, Cd83, Spink6, Pabir3, Serpina9, Cdkn1a, Csta2, Fam210a, Supt4a, Ptp4a2, Kng2,
Calu, Wfdc12, Wfdc16, Anp32e, Ugt1a2, Rptor, Bod1, Glmn, Serpinb3a, Ppp1r1a, Cst13, Sh3bp5, Thbs1, Serpinf1, AI182371, Ppp2r5a, Bag5, Ppef2, Serpini1

Set: GOMF_ENZYME_INHIBITOR_ACTIVITY
enzyme inhibitor activity
Exact source: GO:0004857
